Transcription factor: JAZF1 (JAZF zinc finger 1)
Species: Homo sapiens
Database: ChEA3 tissue library, lymphatic
Content: genes co-expressed with the factor in samples of this tissue

Co-expressed genes (300):
PLEKHA2, OTUD1, PIP5K1B, SP140, SP110, BANK1, FCMR, AFF3, FAM13B, GRK3, FCHSD2, BEND4, ZNF626, ST6GAL1, TLR10, MAP3K1, LYN, BTK, IFT57, ZNF577, FAM117A, LPAR5, TLR6, ARHGAP25, DUSP22,
PLEKHF2, BCL2, HDAC9, UIMC1, PHACTR1, TRIM34, SPMIP4, SHISAL2A, KHDRBS2, EVI2B, ZNF595, MS4A14, ZHX2, TTC21A, PAX5, ADAMTS7P4, FAM117B, MARCHF8, PRDM2, PARP15, PPM1K, USPL1, ZNF763, RUBCNL, IGKV5-2,
RAB30, NUAK2, SWAP70, ZNF860, EPC1, GGNBP2, SNRPCP3, CXCR5, OARD1, IL24, TRAF5, SMIM14, AC006978.6, TLR7, CLEC17A, USP6NL, RAP2C, NPM1P25, PLEKHO1, LY9, GGA2, FCRL1, CTD-2062F14.2, RHOH, RBBP6,
TASL, BICD1, ZNF107, RP11-876N24.1, NCF1B, IQCN, RIPOR2, ZBED5, TNFRSF13C, ZNF487, BLNK, MIDEAS, CD83, CEPT1, BICRAL, HSD17B11, TRIM69, OSBPL11, IKZF3, RALGPS2, STK4, FCRL3, MS4A1, CLCN6, HNRNPDL,
RAB21, C1orf162, EPC2, RCSD1, ZNF135, ZBTB1, IGLV2-23, PRKCB, SP100, C12orf42, STIM2, MORC3, SIDT1, ZNF559, SP140L, RILPL2, BACH2, GPR18, PCF11, CD37, FCRL2, KRABD4, SYK, BLK, ANXA6,
RP11-534L6.3, RP11-564A8.4, ZNF43, NCKAP1L, STAP1, CD180, PLD5, ESR2, PNOC, COL19A1, RASGEF1B, ZNF253, EPS15L1, CD79A, CYBB, ICOSLG, FCGR2B, IDS, ZNF880, CRTC3, ZNF592, MNDA, CHD7, OR52N4, DOCK11,
ZNF585A, TRIM38, ZNF827, ITSN2, MARCHF1, IGHV7-34-1, APOBEC3F, TRIM39, ZNF211, BPTF, ZNF493, TAF4B, LAPTM5, CTD-2245F17.3, ZNF527, SELL, ZFP3, ZNF44, CCDC91, HLA-DOB, ARHGAP24, PRDM4, TAB3, DRAM2, AMPD3,
CD22, RNASE6, TTC9, TREML2, P2RY10, DMAC2L, STX7, ZNF671, AC241377.1, CTC-281F24.3, GVINP1, TLR1, RP11-379K17.5, ZNF583, CTD-2207O23.3, IGLV11-55, PTPN6, NCOA3, LRRC37A2, C19orf84, QTMAN, AC002400.1, IGHV2-26, ZNF836, AKAP13,
HLA-DOA, GM2A, PPM1B, DENND5B, PHF20, TRANK1, ASCC1, SEPTIN7, ZNF415, ZNF439, SEL1L3, TNFAIP8, WNT16, PHC3, STRBP, RESF1, ARID4A, MTSS1, TNFRSF10A, TRIM52, AFTPH, WAC, IFNGR2, GANC, ZNF737,
TSLP, EZR, RP11-480N24.4, METTL16, TLK1, ZNF165, ZNF585B, MARF1, RHBDD1, CD79B, GTF2IP12, QRSL1, CARD11, TCL1B, LCN10, ZNF271P, STAT6, ANKRD12, ST3GAL5, SNX10, ZNF134, GPR183, ITFG2, KLRK1, LRRFIP1,
ZNF418, BTG1, ZKSCAN7, ZSCAN12, TLK2, ZNF404, TFEB, NIN, ZNF721, RP11-401E5.2, SHOC2, BIRC3, CDK14, MOB3B, SH3BP5, APBB1IP, PPP1R15A, ZNF256, ARIH1, BTBD6P1, ABCA6, CTA-150C2.20, FBXO11, HLA-DMB, BTN2A1,
USP12, RPS6KB1, ZNF708, SERTAD2, ELMO1, HLA-DQB1, ZNF506, PLEKHG7, BEX4, ZNF23, BNIP3P11, ERICH1, ZNF160, CLECL1, HLA-DRA, REL, KDM4C, ZNF37BP, CTB-133G6.1, RP11-146B14.1, IGKV1D-37, PKNOX2, HVCN1, ZNF548, LGALS9
